Organism: Rattus norvegicus
Source: Gene Ontology annotations
Aspect: molecular function
Evidence codes: IBA biological aspect of ancestor; ISO sequence orthology

Genes annotated directly (1):
- Fan1 (FANCD2 and FANCI associated nuclease 1): enables, IBA; ISO

Further genes annotated to more specific terms (1):
- Wrn (WRN RecQ like helicase)

GO term: flap-structured DNA binding
Binding to a flap structure in DNA. A DNA flap structure is one in which a single-stranded length of DNA or RNA protrudes from a double-stranded DNA molecule.
Identifier: GO:0070336
Parent terms: is a DNA binding
Child terms with annotated genes: 3'-flap-structured DNA binding (1)
